# vangl2

Organism: Homo sapiens
Source: Harmonizome dataset GeneRIF Biological Term Annotations
Set type: biological term
Association: gene-biological term associations from literature-supported statements describing functions of genes
Measurement: association by literature curation

VANGL planar cell polarity protein 2. The protein encoded by this gene is a membrane protein involved in the regulation of planar cell polarity, especially in the stereociliary bundles of the cochlea. The encoded protein transmits directional signals to individual cells or groups of cells in epithelial sheets. This protein is also involved in the development of the neural plate. [provided by RefSeq, Sep 2011] (NCBI Entrez Gene Database, 57216)

Genes (5):
CELSR1 DACT1 RYK VANGL1 VANGL2
